Organism: Saccharomyces cerevisiae S288C
Source: Alliance of Genome Resources disease annotations
Evidence codes: IEA electronic annotation

Associated genes (5):
- FZO1 (mitofusin): marker via orthology, IEA based on Mfn1 (Rno)
- HMX1 (Hmx1p): implicated via orthology, IEA based on HMOX1 (Hsa)
- PRE3 (proteasome core particle subunit beta 1): marker via orthology, IEA based on PSMB9 (Hsa)
- SOD2 (superoxide dismutase SOD2): marker via orthology, IEA based on Sod2 (Rno)
- SSE2 (adenyl-nucleotide exchange factor SSE2): implicated via orthology, IEA based on Hspa4 (Rno)

Disease: adult respiratory distress syndrome
A respiratory failure that results from diffuse injury to the endothelium of the lung (as in sepsis, chest trauma, massive blood transfusion, aspiration of the gastric contents, or pneumonia) and is characterized by pulmonary edema with an abnormally high amount of protein in the edematous fluid and by difficult rapid breathing and hypoxemia.
Identifier: DOID:11394
Synonyms: Acute Respiratory Distress Syndrome; adult RDS; ARDS; ARDSs, Human; Human ARDS; non-cardiogenic pulmonary edema
Parent terms: is a respiratory failure; is a syndrome
